Organism: Mus musculus
Source: Enrichr library miRTarBase 2017
Set type: experimentally supported targets of a microRNA
Resource: http://mirtarbase.mbc.nctu.edu.tw/

Genes (12):
Ankrd40, Atxn1, Bean1, Cdk6, Fbrs, Gcm1, Hsbp1l1, Nrcam, Pctp, Slc16a9, Tbc1d2, Yipf5

Gene list: mmu-miR-491-5p
